negative regulation of membrane permeability
Macaca mulatta, Gene Ontology annotations

Any process that stops, prevents or reduces the frequency, rate or extent of the passage or uptake of molecules by a membrane.

Identifier: GO:1905709
Parent terms: is a regulation of membrane permeability
Child terms with annotated genes: negative regulation of mitochondrial membrane permeability (7)
Aspect: biological process
Evidence codes: IEA electronic annotation

Genes annotated directly (3):
- CLDND1 (claudin domain containing 1): involved in, IEA
- F7HJH1: involved in, IEA
- HEG1 (heart development protein with EGF like domains 1): involved in, IEA

Further genes annotated to more specific terms (7):
- BOK (BCL2 family apoptosis regulator BOK)
- NOL3 (nucleolar protein 3)
- LOC713693 (mpv17-like protein)
- LOC106994967 (mpv17-like protein)
- LOC114669858 (creatine kinase U-type, mitochondrial)
- SLC35F6 (solute carrier family 35 member F6)
- ACAA2 (acetyl-CoA acyltransferase 2)
